Organism: Homo sapiens
Source: miRecords validated targets

Validated targets (1):
- NOTCH1 (notch receptor 1): PMID 17150773

microRNA: miR-24
